Set: PMC7609160 F1
Species: Homo sapiens
Database: Enrichr library PFOCR Pathways 2023
Study: PMC7609160
Set type: genes read from a pathway figure of a published paper
Resource: https://pfocr.wikipathways.org/

Genes (11):
GSK3B, RAB13, LRP5, TAFAZZIN, LRP6, DOCK8, MST1, CTLA4, LATS1, APC, LATS2
